Organism: Homo sapiens
Source: miEAA, miRTarBase mature

microRNAs (1):
hsa-miR-26b-5p

microRNA set: TRMT11
